Organism: Xenopus laevis
Source: Alliance of Genome Resources disease annotations
Evidence codes: IEA electronic annotation

Associated genes (2):
- ctla4.L (cytotoxic T-lymphocyte associated protein 4 L homeolog): implicated via orthology, IEA based on CTLA4 (Hsa)
- ctla4.S (cytotoxic T-lymphocyte associated protein 4 S homeolog): implicated via orthology, IEA based on CTLA4 (Hsa)

Disease: autoimmune hemolytic anemia
A hemolytic anemia that is characterized by deficient red blood cells caused by auto-antibodies.
Identifier: DOID:718
Synonyms: acquired autoimmune hemolytic anemia; acquired idiopathic hemolytic anemia; AIHA; autoimmune haemolytic anaemia; autoimmune hemolytic anaemia; cold agglutinin Disease
Parent terms: is a autoimmune disease of blood; is a hemolytic anemia; is a primary immunodeficiency disease
